# PATU8902 PANCREAS

Organism: Homo sapiens
Source: Enrichr library Cancer Cell Line Encyclopedia
Set type: genes highly expressed in a cancer cell line relative to other lines
Resource: https://portals.broadinstitute.org/ccle/home

Genes (104):
- SPATA17 (spermatogenesis associated 17)
- ADIPOR2 (adiponectin receptor 2)
- CFAP126 (cilia and flagella associated protein 126)
- ZBBX (zinc finger B-box domain containing)
- TM4SF18 (transmembrane 4 L six family member 18)
- VXN (vexin)
- LOC283038 (uncharacterized LOC283038)
- IL1A (interleukin 1 alpha)
- MMRN2 (multimerin 2)
- CALB2 (calbindin 2)
- DLG1 (discs large MAGUK scaffold protein 1)
- CASC2 (cancer susceptibility 2)
- ITFG2 (integrin alpha FG-GAP repeat containing 2)
- LOC100507424
- C6orf15 (chromosome 6 open reading frame 15)
- TMIE (transmembrane inner ear)
- SPACA3 (sperm acrosome associated 3)
- B4GALNT3 (beta-1,4-N-acetyl-galactosaminyltransferase 3)
- SLC45A3 (solute carrier family 45 member 3)
- CCRL2 (C-C motif chemokine receptor like 2)
- WDR38 (WD repeat domain 38)
- FTCDNL1 (formiminotransferase cyclodeaminase N-terminal like)
- LOC645431
- CALB1 (calbindin 1)
- S100A5 (S100 calcium binding protein A5)
- SYT8 (synaptotagmin 8)
- KIF6 (kinesin family member 6)
- RACGAP1P1 (Rac GTPase activating protein 1 pseudogene 1)
- CCDC77 (coiled-coil domain containing 77)
- DNAI7 (dynein axonemal intermediate chain 7)
- FERRY3 (FERRY endosomal RAB5 effector complex subunit 3)
- ELF5 (E74 like ETS transcription factor 5)
- ODAD1 (outer dynein arm docking complex subunit 1)
- AQP5 (aquaporin 5)
- CFAP184 (cilia and flagella associated protein 184)
- TH (tyrosine hydroxylase)
- RHNO1 (RAD9-HUS1-RAD1 interacting nuclear orphan 1)
- LOC100506476
- SNHG29 (small nucleolar RNA host gene 29)
- LOC100652787
- SOX30 (SRY-box transcription factor 30)
- LOC100506660
- CATSPERZ (catsper channel auxiliary subunit zeta)
- RTEL1 (regulator of telomere elongation helicase 1)
- CFAP45 (cilia and flagella associated protein 45)
- DRC1 (dynein regulatory complex subunit 1)
- CACNG6 (calcium voltage-gated channel auxiliary subunit gamma 6)
- LOC100288122
- LINC02901 (long independently transcribed non-coding RNA 2901)
- TNNI2 (troponin I2, fast skeletal type)
- SUSD2 (sushi domain containing 2)
- TULP3 (TUB like protein 3)
- UPK3B (uroplakin 3B)
- SLCO1B3 (solute carrier organic anion transporter family member 1B3)
- ITPK1 (inositol-tetrakisphosphate 1-kinase)
- CFAP43 (cilia and flagella associated protein 43)
- PLA2G5 (phospholipase A2 group V)
- RUFY2 (RUN and FYVE domain containing 2)
- PIH1D2 (PIH1 domain containing 2)
- FOXM1 (forkhead box M1)
- TSNARE1 (t-SNARE domain containing 1)
- IPO8 (importin 8)
- KNSTRN (kinetochore localized astrin (SPAG5) binding protein)
- S1PR4 (sphingosine-1-phosphate receptor 4)
- SNCG (synuclein gamma)
- MAB21L4 (mab-21 like 4)
- DNAI4 (dynein axonemal intermediate chain 4)
- BATF2 (basic leucine zipper ATF-like transcription factor 2)
- LOC100505554
- FAM81B (family with sequence similarity 81 member B)
- POLM (DNA polymerase mu)
- NDUFA9 (NADH:ubiquinone oxidoreductase subunit A9)
- LOC285375
- C11orf68 (chromosome 11 open reading frame 68)
- LOC219347
- CYSRT1 (cysteine rich tail 1)
- TOGARAM2 (TOG array regulator of axonemal microtubules 2)
- WIPF3 (WAS/WASL interacting protein family member 3)
- NALF2 (NALCN channel auxiliary factor 2)
- YARS2 (tyrosyl-tRNA synthetase 2)
- LOC100505908
- GRPR (gastrin releasing peptide receptor)
- FOXL1 (forkhead box L1)
- LRRC71 (leucine rich repeat containing 71)
- FOXJ1 (forkhead box J1)
- NT5DC4 (5'-nucleotidase domain containing 4)
- CIMIP2C (ciliary microtubule inner protein 2C)
- IL20RA (interleukin 20 receptor subunit alpha)
- NEK11 (NIMA related kinase 11)
- LOC100505839
- KIF20B (kinesin family member 20B)
- RAD52 (RAD52 DNA repair protein)
- KDM5A (lysine demethylase 5A)
- LY6G5C (lymphocyte antigen 6 family member G5C)
- FBXL14 (F-box and leucine rich repeat protein 14)
- FLJ37201 (tigger transposable element derived 2 pseudogene)
- CAVIN2 (caveolae associated protein 2)
- WNK1 (WNK lysine deficient protein kinase 1)
- LOC100507086
- C12orf60 (chromosome 12 open reading frame 60)
- FAM66C (family with sequence similarity 66 member C)
- PTTG2 (pituitary tumor-transforming 2)
- BCO2 (beta-carotene oxygenase 2)
- CFP (complement factor properdin)
